# histone H4K20 methyltransferase activity

Organism: Macaca mulatta
Source: Gene Ontology annotations
Aspect: molecular function
Evidence codes: IBA biological aspect of ancestor; IEA electronic annotation

Catalysis of the reaction: S-adenosyl-L-methionine + histone H4 L-lysine (position 20) = S-adenosyl-L-homocysteine + histone H4 N6-methyl-L-lysine (position 20). This reaction is the addition of a methyl group to the lysine residue at position 20 of the histone H4 protein.

Genes annotated directly (5):
- KMT5A (lysine methyltransferase 5A): enables, IBA; IEA
- KMT5B (lysine methyltransferase 5B): enables, IEA; IBA
- KMT5C (lysine methyltransferase 5C): enables, IBA; IEA
- SETD4 (SET domain containing 4): enables, IEA; IBA
- SMYD5 (SMYD family member 5): enables, IBA; IEA

Further genes annotated to more specific terms (2):
- PRDM6 (PR/SET domain 6)
- TP53BP1 (tumor protein p53 binding protein 1)

Identifier: GO:0042799
Synonyms: histone H4 lysine 20-specific methyltransferase activity; histone H4K20 methylation; histone lysine N-methyltransferase activity (H4-K20 specific); histone methylase activity (H4-K20 specific); histone methyltransferase activity (H4-K20 specific); histone-H4K20 methyltransferase activity
Parent terms: is a protein-lysine N-methyltransferase activity; is a histone H4 methyltransferase activity
Child terms with annotated genes: histone H4K20me methyltransferase activity (3); histone H4K20 trimethyltransferase activity (1); histone H4K20 monomethyltransferase activity (4)
